Transcription factor: ZNF394 (zinc finger protein 394)
Species: Homo sapiens
Database: ChEA3 tissue library, all tissues
Content: genes co-expressed with the factor in samples of this tissue

Co-expressed genes (300):
SFMBT2, RPS23P6, ANXA13, GFOD2, PPHLN1, SLFN12L, VTI1A, ZBP1, CH17-472G23.2, LDHC, RP11-848G14.2, AL049794.1, ATP13A1, TMUB2, LPCAT3, TPH2, ZNF169, ZNHIT1, SP110, WDR70, CALCOCO1, TAP2, NUTF2P7, TIPE3, ACBD7,
MECR, SLFN13, RP11-1305N21.3, PARP9, SERPINB10, CBX4, RPL21P44, LENG9, PDE1B, CELF2, RASGEF1A, SLC2A11, ATAD3B, ARHGAP42P4, DNAJC21, UQCC4, ANKMY1, SMG1P5, RPSAP16, PAN3, CELP, RPA4, TCIRG1, TRBV4-2, WHAMM,
SYTL3, ZNF587B, ERP27, TTF2, AC083899.1, GZMH, TDP2, HLA-K, CTD-2547E10.3, NPIPB11, RP11-61L23.2, MOB3B, RP11-443F16.1, RINT1, AGTPBP1, CCDC88B, TRBV4-1, INPP5D, TET1P1, AC093838.4, BTN3A1, RP11-531F16.3, ARRDC1, MAN2A2, IQCC,
GPR65, RP11-82H13.2, RECQL, ZNF683, ELOCP33, ERAP2, BDP1, RHOH, SACK1D, TBX4, RP11-462B18.1, PSMB8, PCNPP5, RP11-96O20.4, CTD-2311A18.1, CTC-554D6.1, DNAH10OS, MCTP2, BOLA2P2, IL10RA, SZT2, SHFL, ZNF101, TOM1, SYNE4,
ARHGAP27, RPL6P29, TYK2, RBM25, RP11-165H4.2, TRABD2A, NOD1, ATRX, CD200R1L, AKIRIN2, LAP3, LAX1, RP11-497H16.7, SP140L, SMIM11, LUZP6, AQP6, SNAPC4, NANOGP1, ALKBH4, HELB, SEMA4A, BFAR, FAAP24, IGKV1D-8,
BCLAF3, NBPF19, RP11-347C12.1, CD53, PDCD1, HECA, HAUS8, FYB1, C9orf78, P2RX7, RPL7AP34, NFKBIZ, SLC37A4, SMCO4, ISG20, KLKP1, NLRC5, STARD3NL, SMG1P2, KDM2A, RAPGEF6, PRAM1, CASP8, GOLGA3, HOMER2,
ADAP1, SNX20, ABHD3, PNRC1, APOL6, ARID1A, CD6, OASL, LCN12, ADAT2, HAP1, CYTH4, NKTR, PRPF3, RUNX3, ZNF735, AC009967.3, RRN3P1, ABHD5, MAP4K1, CHD1, MOCOS, FBXO48, SIGLEC10, RP1-261D10.1,
DISC1, RP11-465B22.3, FSD1L, ITGAL, TGM5, HSP90AB4P, ARHGDIB, DEF6, LAT2, AP1S3, CRPPA, IL16, CYLD, CASP4, IRF1, RNF125, P2RY10, MR1, ITK, RPL9P32, RNPC3, NAIP, ZNF500, JAK3, NLRC3,
PABIR3, PIK3IP1, SP140, SIDT1, RP11-257K9.8, CSRNP1, IKZF1, HLA-J, RWDD4, RAC2, MRPL54, DOCK2, SCFD2, ATAD5, MRPS17P1, UHRF2, BCL11B, PRKCH, NCKAP1L, ITGB7, PSTPIP1, AL078584.1, SLAMF6, RP11-347C12.3, EMD,
GOLGA8S, MED9, UBXN11, HCLS1, TBC1D10C, SH2D1A, STK4, APBB1IP, CLN3, AKNA, JUNB, NME8, KLRD1, RP11-310N16.1, BCL2L14, PIK3CD, PDXDC2P, PDCL3P5, ELF1, AC000367.1, RPL23AP74, ARHGAP25, DNHD1, RP11-57G10.1, RPL7AP66,
MYO1G, STK10, MBD3, TRIM14, EBLN2, RP11-804M7.1, RCSD1, PTPRC, ZNF674, IRF9, SUZ12P1, ANKRD13D, SAMSN1, PSMB10, ACAP1, CLEC7A, CLN8, RASGRP4, AC104451.2, NMI, ZC3HAV1, PTPN6, ATP1A4, ARHGAP45, OR2B2,
MEI1, RGL4, STX11, RILPL2, RELT, CYTIP, CD4, TGDS, CABP4, STK17B, VAV1, IL6R, BTG1, DENND2D, SEC31B, AKAP13, MCMBP, RPL23AP37, CDH23, RP11-180I4.1, CYP2AC1P, OR4C2P, RPLP0P6, TAGAP, CAMK2G
